Organism: Homo sapiens
Source: Enrichr library Rummagene signatures
Set type: gene sets mined from supplementary tables of open-access papers
Resource: https://rummagene.com/

Labelled up (77):
ANXA1, ARPC3, ATP5PF, ATP5PO, ATP6V1G1, CMTM2, COMMD6, COX16, COX17, COX7C, COXFA4, DBI, DNAJA1, DPM1, EIF3E, ENY2, FCER1A, GMFG, GTF2H5, HINT1, HSP90AA1, HSP90AA4P, HSPE1, KLRB1, LDHB,
LSM3, MDH1, METAP2, MRPL51, NDUFA1, NDUFB3, NDUFS4, NDUFS5, NSA2, PFDN5, PSMA4, PSMC2, RPA3, RPL11, RPL17, RPL21, RPL23, RPL24, RPL26, RPL26L1, RPL31, RPL36A, RPL36AL, RPL39, RPS17,
RPS24, RPS25, RPS27, RPS27A, RPS27L, RPS3A, RWDD1, S100A8, SARNP, SEM1, SLIRP, SNRPG, SNRPGP15, SOD1, SS18L2, SSB, TBCA, TMA7, TMA7B, TMCO1, TOMM7, TXN, TXNDC17, UQCRH, UQCRHL,
UQCRQ, ZMAT2

Gene set: PMC9531459-41065 2022 252 MOESM3 ESM.xlsx-维恩图 2022-02-04 22 12 30-Male Down AND Female Down NOT Male Up
Study: PMC9531459
